Relations of Homo sapiens SPICE1 in curated interaction databases, through Pathway Commons

SPICE1 interacts with ACTR5 (IntAct/BioGRID) [PMID 26496610]; AMOT (IntAct/BioGRID) [PMID 24255178, 34079125]; ARG1 (IntAct/BioGRID) [PMID 28514442]; ARHGAP21 (IntAct/BioGRID) [PMID 26638075]; ARID1B (IntAct/BioGRID) [PMID 26638075]; ATG16L1 (BioGRID) [PMID 37689310]; BANF1 (IntAct/BioGRID) [PMID 26638075]; BTF3 (IntAct/BioGRID) [PMID 26638075]; C1orf35 (IntAct/BioGRID) [PMID 26638075]; C2CD3 (IntAct/BioGRID) [PMID 26638075]; CAMSAP1 (IntAct/BioGRID) [PMID 26638075]; CAMSAP2 (IntAct/BioGRID) [PMID 26638075]; CC2D1A (IntAct/BioGRID) [PMID 26638075]; CCDC138 (IntAct/BioGRID) [PMID 26638075]; CCDC14 (BioGRID) [PMID 34079125]; CCDC66 (IntAct/BioGRID) [PMID 26638075]; CCDC77 (IntAct/BioGRID) [PMID 26638075]; CCNB1 (IntAct/BioGRID) [PMID 26638075]; CDC14A (IntAct/BioGRID) [PMID 27880917]; CENPJ (IntAct/BioGRID) [PMID 26638075]; CEP120 (IntAct/BioGRID) [PMID 26638075, 28514442, 33961781]; CEP128 (IntAct/BioGRID) [PMID 26638075]; CEP131 (IntAct/BioGRID) [PMID 26638075]; CEP135 (IntAct/BioGRID) [PMID 26638075, 34079125]; CEP162 (IntAct/BioGRID) [PMID 26638075].
SPICE1 interacts with CEP250 (BioGRID) [PMID 23443559]; CEP295 (IntAct/BioGRID) [PMID 26638075, 28514442, 33961781]; CEP350 (IntAct/BioGRID) [PMID 26638075]; CEP43 (IntAct/BioGRID) [PMID 26496610]; CEP44 (IntAct/BioGRID) [PMID 26638075]; CEP55 (IntAct/BioGRID) [PMID 26638075]; CEP63 (IntAct/BioGRID) [PMID 24613305, 35709258]; CEP72 (IntAct/BioGRID) [PMID 26638075]; CEP85 (IntAct/BioGRID) [PMID 26638075]; CEP95 (IntAct/BioGRID) [PMID 26638075]; CFAP97 (IntAct/BioGRID) [PMID 26638075]; CHCHD2P9 (IntAct) [PMID 24981860]; CKAP2 (IntAct/BioGRID) [PMID 26638075]; CKAP2L (IntAct/BioGRID) [PMID 26638075]; CKB (IntAct/BioGRID) [PMID 26638075]; CLASP1 (IntAct/BioGRID) [PMID 26638075]; CSNK1E (IntAct/BioGRID) [PMID 26496610]; CSPP1 (IntAct/BioGRID) [PMID 26638075]; DCLK1 (IntAct/BioGRID) [PMID 26638075]; DCTN1 (BioGRID) [PMID 34079125]; DDX54 (IntAct/BioGRID) [PMID 26638075]; DIAPH3 (IntAct/BioGRID) [PMID 26638075]; ECH1 (IntAct/BioGRID) [PMID 26638075]; ECPAS (IntAct/BioGRID) [PMID 26496610]; EML4 (IntAct/BioGRID) [PMID 26638075].
SPICE1 interacts with FAM161A (IntAct/BioGRID) [PMID 26638075]; FAM184A (BioGRID) [PMID 33957083]; GARS1 (IntAct/BioGRID) [PMID 26638075]; GOLGA2 (IntAct/BioGRID) [PMID 28514442, 33961781]; GPC4 (IntAct/BioGRID) [PMID 26638075]; GPI (IntAct/BioGRID) [PMID 26638075]; GSK3A (IntAct/BioGRID) [PMID 20368287, 27684187]; GSK3B (IntAct/BioGRID) [PMID 20368287]; GTPBP1 (IntAct/BioGRID) [PMID 26638075]; GTSE1 (IntAct/BioGRID) [PMID 26638075]; HAUS1 (IntAct/BioGRID) [PMID 26638075]; HAUS2 (IntAct/BioGRID) [PMID 26638075]; HAUS3 (IntAct/BioGRID) [PMID 24981860, 26638075]; HAUS4 (IntAct/BioGRID) [PMID 26638075]; HAUS5 (IntAct/BioGRID) [PMID 24981860, 26638075]; HAUS6 (IntAct/BioGRID) [PMID 26638075]; HAUS7 (IntAct/BioGRID) [PMID 24981860, 26638075]; HAUS8 (IntAct/BioGRID) [PMID 24981860, 26638075]; HDAC6 (IntAct/BioGRID) [PMID 24981860]; HMGN1 (IntAct/BioGRID) [PMID 26638075]; HMMR (IntAct/BioGRID) [PMID 26638075]; HOOK2 (IntAct) [PMID 34882091]; IPO4 (IntAct/BioGRID) [PMID 26638075]; IPO5 (IntAct/BioGRID) [PMID 26638075]; IPO7 (IntAct/BioGRID) [PMID 26638075].
SPICE1 interacts with IPO8 (IntAct/BioGRID) [PMID 26638075]; KDM1A (IntAct/BioGRID) [PMID 23455924, 32296183, 34079125]; KIAA0753 (IntAct/BioGRID) [PMID 26638075]; KIF14 (IntAct/BioGRID) [PMID 26638075]; KIF2A (IntAct/BioGRID) [PMID 26638075]; KIF7 (IntAct/BioGRID) [PMID 26638075]; KNSTRN (IntAct/BioGRID) [PMID 26638075]; KRT18 (BioGRID) [PMID 34079125]; KRT19 (BioGRID) [PMID 34079125]; KRT8 (BioGRID) [PMID 34079125]; KXD1 (BioGRID) [PMID 33961781]; LATS1 (BioGRID) [PMID 34079125]; LATS2 (BioGRID) [PMID 24255178]; LRRC49 (IntAct/BioGRID) [PMID 26638075]; LTV1 (IntAct/BioGRID) [PMID 26638075]; LUZP1 (IntAct/BioGRID) [PMID 26638075]; MAP1S (IntAct/BioGRID) [PMID 26638075]; MAP7 (IntAct/BioGRID) [PMID 26638075]; MAP7D1 (IntAct/BioGRID) [PMID 26638075]; MAP7D2 (IntAct/BioGRID) [PMID 26638075]; MAP7D3 (IntAct/BioGRID) [PMID 26638075]; MAP9 (IntAct/BioGRID) [PMID 26638075]; MAPRE3 (BioGRID) [PMID 34079125]; MAPT (IntAct/BioGRID) [PMID 26638075]; MCTS1 (IntAct/BioGRID) [PMID 26638075].
SPICE1 interacts with MED4 (IntAct/BioGRID) [PMID 25281560, 26638075]; MEFV (IntAct/BioGRID) [PMID 24981860]; MIS18A (IntAct/BioGRID) [PMID 28514442, 33961781]; MPHOSPH9 (IntAct/BioGRID) [PMID 26638075]; MTPN (IntAct/BioGRID) [PMID 26638075]; MTUS1 (IntAct/BioGRID) [PMID 26638075]; MYCBP (IntAct/BioGRID) [PMID 24981860]; MYH6 (IntAct/BioGRID) [PMID 26496610]; NAP1L1 (IntAct/BioGRID) [PMID 26638075]; NAP1L4 (IntAct/BioGRID) [PMID 26638075]; NDC80 (IntAct/BioGRID) [PMID 26638075, 34079125]; NEDD1 (IntAct/BioGRID) [PMID 26638075]; NOL10 (IntAct/BioGRID) [PMID 26638075]; NOP58 (IntAct/BioGRID) [PMID 26638075]; NSA2 (IntAct/BioGRID) [PMID 26638075]; OFD1 (IntAct/BioGRID) [PMID 26496610, 26638075]; PA2G4 (IntAct/BioGRID) [PMID 26638075]; PCM1 (IntAct/BioGRID) [PMID 26638075, 28514442, 33961781, 34079125]; PCNT (BioGRID) [PMID 34079125]; PDZD11 (IntAct/BioGRID) [PMID 26638075]; PEX14 (BioGRID) [PMID 34079125]; PHF12 (IntAct/BioGRID) [PMID 26496610]; PHIP (IntAct/BioGRID) [PMID 26638075]; PIBF1 (IntAct/BioGRID) [PMID 26638075]; PKP1 (BioGRID) [PMID 33961781].
SPICE1 interacts with PLBD1 (IntAct/BioGRID) [PMID 28514442, 33961781]; PLEKHA5 (IntAct/BioGRID) [PMID 26638075]; PLK4 (BioGRID) [PMID 24613305]; PNMA2 (BioGRID) [PMID 33961781]; POF1B (BioGRID) [PMID 33961781]; PTCD3 (IntAct/BioGRID) [PMID 26638075]; PXN (BioGRID) [PMID 34079125]; RAB2A (IntAct/BioGRID) [PMID 26638075]; RAB32 (IntAct/BioGRID) [PMID 26496610]; RAB35 (IntAct/BioGRID) [PMID 26638075]; RALY (IntAct/BioGRID) [PMID 26638075]; RBM15 (IntAct/BioGRID) [PMID 26638075]; RBMX (IntAct/BioGRID) [PMID 26638075]; RET (BioGRID) [PMID 26638075, 28514442, 33961781, 34079125]; RFC5 (IntAct/BioGRID) [PMID 26638075]; RGMA (IntAct/BioGRID) [PMID 26496610]; RNF113A (BioGRID) [PMID 35819319]; RPF2 (IntAct/BioGRID) [PMID 26638075]; RPGRIP1L (IntAct/BioGRID) [PMID 26638075]; S100A2 (BioGRID) [PMID 33961781]; S100A6 (BioGRID) [PMID 33961781]; SAMHD1 (IntAct/BioGRID) [PMID 26638075]; SECISBP2 (IntAct/BioGRID) [PMID 26638075]; SERPINB2 (IntAct/BioGRID) [PMID 28514442, 33961781]; SERPINB8 (BioGRID) [PMID 33961781].
SPICE1 interacts with SKA1 (IntAct/BioGRID) [PMID 26638075]; SKA2 (IntAct/BioGRID) [PMID 26638075]; SKA3 (IntAct/BioGRID) [PMID 26638075]; SMG7 (IntAct/BioGRID) [PMID 26638075]; SMPX (BioGRID) [PMID 24981860]; SNU13 (IntAct/BioGRID) [PMID 26638075]; SPAG5 (IntAct/BioGRID) [PMID 26638075]; SPC24 (IntAct/BioGRID) [PMID 26638075]; SRP72 (IntAct/BioGRID) [PMID 26638075]; SRPRA (IntAct/BioGRID) [PMID 26496610]; SSRP1 (IntAct/BioGRID) [PMID 26638075]; SSX2IP (IntAct/BioGRID) [PMID 26638075]; STAT5A (IntAct/BioGRID) [PMID 26496610]; STXBP1 (IntAct/BioGRID) [PMID 32296183]; SUPT16H (IntAct/BioGRID) [PMID 26638075]; SYNE3 (BioGRID) [PMID 34079125]; TBC1D31 (IntAct/BioGRID) [PMID 26638075]; TCHP (IntAct/BioGRID) [PMID 26638075]; TEX9 (IntAct/BioGRID) [PMID 26638075]; TGM5 (IntAct/BioGRID) [PMID 28514442, 33961781]; TOP2A (IntAct/BioGRID) [PMID 26638075]; TOP2B (IntAct/BioGRID) [PMID 26638075]; TP53 (IntAct/BioGRID) [PMID 26638075]; TPGS1 (IntAct/BioGRID) [PMID 26638075]; TRA2B (IntAct/BioGRID) [PMID 26638075].
SPICE1 interacts with TRIM36 (IntAct/BioGRID) [PMID 26638075, 34079125]; TRIM37 (IntAct/BioGRID) [PMID 26638075, 32908313]; TRIM52 (BioGRID) [PMID 33961781]; TROAP (IntAct/BioGRID) [PMID 26638075]; TXLNG (IntAct/BioGRID) [PMID 26638075]; VIRMA (BioGRID) [PMID 29507755]; VPS33B (IntAct/BioGRID) [PMID 26638075, 29778605]; WRAP73 (IntAct/BioGRID) [PMID 26545777, 26638075]; XPO1 (BioGRID) [PMID 26673895]; YBX1 (IntAct/BioGRID) [PMID 24981860]; YWHAG (IntAct/BioGRID) [PMID 36931259]; ZC2HC1A (IntAct/BioGRID) [PMID 26638075]; ZYX (BioGRID) [PMID 34079125].